PC(18:3(6Z,9Z,12Z)/16:0)
Homo sapiens, Harmonizome dataset HMDB Metabolites of Enzymes

Link: http://www.hmdb.ca/metabolites/HMDB08166
Set type: metabolite
Association: protein-metabolite associations by manual literature curation
Measurement: association by literature curation

Genes (77):
LPCAT3, PLA2G1B, PLSCR1, PITPNA, PLD3, PLA2G6, PLA2G2D, LRAT, ATP9A, LPCAT1, PLA2G4F, PEMT, ATP8B2, ATP10D, PLA2G4D, PLD6, PTDSS1, CEPT1, PLA2G4E, PLA2G2F, CHPT1, PITPNM1, ATP10A, PLA2G4A, LYPLA2,
BDH1, ATP8B4, PLA2G5, ATP11B, PLA2G2A, ATP8A1, PCYT1B, ATP8A2, SCGB1A1, PLA2G12B, ATP10B, PITPNM3, ARFGAP1, PLA2G2E, SGMS1, CHKA, PLSCR4, PLB1, PLSCR2, PITPNM2, LCAT, CLC, PEBP4, APOA5, PNPLA6,
PLSCR5, PEBP1, SGMS2, MOGAT2, PLA2G4B, LPCAT2, PLA2G2C, ATP11C, PLA2G10, PCTP, ABCB4, ATP8B3, PLA2G3, ATP8B1, PLD4, PLA2G15, PLSCR3, PLA2G4C, PLA2G12A, PLD1, PITPNB, PLD2, LYPLA1, ATP11A, PCYT1A,
PLTP, PLCD3
